Organism: Homo sapiens
Source: Human Phenotype Ontology gene annotations

Genes with this phenotype in their diseases (2):
- PDGFRB (platelet derived growth factor receptor beta): acroosteolysis-keloid-like lesions-premature aging syndrome (OMIM:601812)
- SFRP4 (secreted frizzled related protein 4): Pyle disease (ORPHA:3005, occasional)

Phenotype: Thin calvarium
The presence of an abnormally thin calvarium.
Identifier: HP:0010539
Synonyms: Thin cranial bone
Parent terms: is a Abnormal calvaria morphology
